Gene list: TNF Receptor Associated Periodic Syndrome
Species: Homo sapiens
Database: Enrichr library Elsevier Pathway Collection
Set type: genes taking part in a curated pathway
Resource: http://www.transgene.ru/disease-pathways/

Genes (37):
AKT1, MTOR, CASP3, ATF6, CYCS, TRAF2, EIF2S1, EIF2AK3, TLR4, LRRK2, NFKBIA, IL1B, MYD88, MAP2K7, ATG12, TICAM2, TNF, MAP3K7, NOX1, MAP3K5, TICAM1, FOXO1, TNFRSF1A, TIRAP, ATF4,
CASP9, MAPK8, IRAK4, TRADD, XBP1, IL6, TRAF6, BAX, IRAK1, MAP3K14, BCL2, BECN1
